Organism: Mus musculus
Source: miEAA, miRWalk Diseases mature

microRNAs (6):
mmu-miR-122-5p, mmu-miR-132-3p, mmu-miR-132-5p, mmu-miR-448-3p, mmu-miR-483-3p, mmu-miR-483-5p

microRNA set: Obesity
